# regulation of programmed cell death

Organism: Aspergillus nidulans FGSC A4
Source: Gene Ontology annotations
Aspect: biological process
Evidence codes: IEA electronic annotation

Any process that modulates the frequency, rate or extent of programmed cell death, cell death resulting from activation of endogenous cellular processes.

Genes annotated directly: involved in, IEA (4):
ANIA_00403, ANIA_00394, ANIA_08525, ANIA_09315

Further genes annotated to more specific terms (4):
ANIA_00715, ANIA_01654, fmp52, ste20

Identifier: GO:0043067
Parent terms: is a regulation of cellular process
Regulates: regulates programmed cell death
Child terms with annotated genes: regulation of apoptotic process (7); positive regulation of programmed cell death (6); negative regulation of programmed cell death (6); regulation of ferroptosis (4)
